Organism: Candidozyma auris
Source: Gene Ontology annotations
Aspect: biological process
Further genes annotated only to more specific terms: 2459
Evidence codes: IEA electronic annotation; IMP mutant phenotype

Genes annotated directly (1):
- GDH2 (glutamate dehydrogenase (NAD(+))): acts upstream of or within, IMP PMID:38178569

Genes annotated directly: acts upstream of or within, IEA (177):
B9J08_000411, B9J08_000613, B9J08_000845, B9J08_001402, B9J08_001937, B9J08_002078, B9J08_002469, B9J08_002867, B9J08_003866, B9J08_004561, CJI97_000020, CJI97_000034, CJI97_000149, CJI97_000218, CJI97_000224, CJI97_000231, CJI97_000262, CJI97_000274, CJI97_000320, CJI97_000370, CJI97_000469, CJI97_000569, CJI97_000615, CJI97_000652, CJI97_000732,
CJI97_000743, CJI97_000776, CJI97_000781, CJI97_001038, CJI97_001059, CJI97_001120, CJI97_001202, CJI97_001225, CJI97_001279, CJI97_001309, CJI97_001325, CJI97_001327, CJI97_001382, CJI97_001446, CJI97_001455, CJI97_001624, CJI97_001677, CJI97_001734, CJI97_001766, CJI97_001769, CJI97_001776, CJI97_001807, CJI97_001833, CJI97_001906, CJI97_001908,
CJI97_001964, CJI97_001973, CJI97_001997, CJI97_002001, CJI97_002013, CJI97_002045, CJI97_002064, CJI97_002075, CJI97_002076, CJI97_002079, CJI97_002082, CJI97_002121, CJI97_002132, CJI97_002153, CJI97_002171, CJI97_002172, CJI97_002173, CJI97_002180, CJI97_002269, CJI97_002298, CJI97_002313, CJI97_002316, CJI97_002350, CJI97_002364, CJI97_002376,
CJI97_002394, CJI97_002401, CJI97_002402, CJI97_002410, CJI97_002413, CJI97_002417, CJI97_002470, CJI97_002494, CJI97_002522, CJI97_002536, CJI97_002654, CJI97_002685, CJI97_002740, CJI97_002760, CJI97_002791, CJI97_002818, CJI97_002836, CJI97_002846, CJI97_002863, CJI97_002885, CJI97_002902, CJI97_002903, CJI97_002948, CJI97_002961, CJI97_002978,
CJI97_002988, CJI97_003061, CJI97_003103, CJI97_003113, CJI97_003126, CJI97_003155, CJI97_003156, CJI97_003161, CJI97_003176, CJI97_003239, CJI97_003276, CJI97_003292, CJI97_003327, CJI97_003341, CJI97_003343, CJI97_003346, CJI97_003367, CJI97_003440, CJI97_003449, CJI97_003597, CJI97_003615, CJI97_003625, CJI97_003676, CJI97_003688, CJI97_003701,
CJI97_003803, CJI97_003804, CJI97_003855, CJI97_003857, CJI97_003917, CJI97_003956, CJI97_003965, CJI97_003978, CJI97_003979, CJI97_004007, CJI97_004025, CJI97_004063, CJI97_004177, CJI97_004229, CJI97_004293, CJI97_004379, CJI97_004420, CJI97_004444, CJI97_004480, CJI97_004523, CJI97_004671, CJI97_004676, CJI97_004688, CJI97_004704, CJI97_004715,
CJI97_004771, CJI97_004793, CJI97_004796, CJI97_004952, CJI97_004989, CJI97_004998, CJI97_005015, CJI97_005058, CJI97_005105, CJI97_005171, CJI97_005206, CJI97_005212, CJI97_005227, CJI97_005267, CJI97_005284, CJI97_005290, CJI97_005300, CJI97_005358, CJI97_005391, CJI97_005423, CJI97_005487, CJI97_005572, CJI97_005606, CJI97_005634, CJI97_005636,
CJI97_005637, CJI97_005638

GO term: metabolic process
A cellular process consisting of the biochemical pathways by which a living organism transforms chemical substances. This includes including anabolism (biosynthetic process) and catabolism (catabolic process). Metabolic processes includes the transformation of small molecules, as well  macromolecular processes such as DNA repair and replication, protein synthesis and degradation.
Identifier: GO:0008152
Synonyms: metabolism
Parent terms: is a cellular process
Child terms with annotated genes: allantoin metabolic process (3); aldehyde metabolic process (13); generation of precursor metabolites and energy (66); translational initiation (29); peptide metabolic process (2); modified amino acid metabolic process (31); sulfur compound metabolic process (58); phosphorus metabolic process (227); phosphate-containing compound metabolic process (235); catabolic process (243); biosynthetic process (1291); amine metabolic process (11); phenol-containing compound metabolic process (1); secondary metabolic process (1); methylation (34); tetrapyrrole metabolic process (22); ketone metabolic process (8); indole-containing compound metabolic process (5); pigment metabolic process (9); hormone metabolic process (1); pteridine-containing compound metabolic process (14); flavin-containing compound metabolic process (7); macromolecule metabolic process (1638); primary metabolic process (2230); small molecule metabolic process (399); prosthetic group metabolic process (2); imidazole-containing compound metabolic process (7); demethylation (1); purine-containing compound metabolic process (112); pyridine-containing compound metabolic process (47); pyrimidine-containing compound metabolic process (27); reactive oxygen species metabolic process (19); prenylation (4); carbohydrate derivative metabolic process (188)
